Phenotype: Long-chain dicarboxylic aciduria
Species: Homo sapiens
Database: Human Phenotype Ontology gene annotations
Description: An increase in the level of long-chain dicarboxylic acid in the urine.
Identifier: HP:0008293
Parent terms: is a Elevated urinary dicarboxylic acid level

Genes with this phenotype in their diseases (1):
- CPT2 (carnitine palmitoyltransferase 2): carnitine palmitoyl transferase II deficiency, neonatal form (OMIM:608836, 1/1)
